Set: PMC7198491-41598 2020 64311 MOESM5 ESM.xlsx-F99 - P0 V P3 Down-target Id
Species: Homo sapiens
Database: Enrichr library Rummagene signatures
Study: PMC7198491
Set type: gene sets mined from supplementary tables of open-access papers
Resource: https://rummagene.com/

Labelled down (296):
ACAT2, ACBD7, ADGRA3, ADGRL2, ADRB2, AFAP1L2, AKAP13, ALKBH7, ANK1, APOD, APOE, ARID2, ARNT2, ATAT1, BIRC5, BTG3, C1QL1, CA2, CADM1, CADM4, CADPS2, CCDC14, CCDC28B, CD74, CDC25B,
CDCA7L, CDH23, CDK1, CDK2, CDKN1C, CDON, CELSR2, CEMIP2, CENPF, CGNL1, CHI3L1, CHKB, CHRNA5, CHST1, CHSY3, CKS1B, COL6A1, COL6A2, COL6A3, COL8A2, COLEC12, COMMD2, CPNE8, CPXM1, CRB2,
CRLS1, CXADR, CYTL1, DENND2A, DENND5B, DKK4, DLG3, DMKN, DNMT3A, DYNC2I2, ECRG4, EFS, EGLN3, ELOVL5, EMX2, EPHB4, FADS1, FADS2, FBL, FBLN7, FGF9, FKBP5, FOXM1, FOXO1, FOXRED2,
FRMD3, FZD1, GALK1, GALNT14, GBGT1, GCFC2, GGCT, GGH, GLDC, GMPR, GNG4, GPC4, GPCPD1, GUSB, GXYLT2, H1-10, H3-3A, H3-5, HAUS4, HDAC6, HMGB1, HNRNPA3, HOMER1, HSD3B7, IFITM2,
IFITM3, IFNAR2, IGF1, IL18BP, INSIG1, ITM2C, ITPKB, KAT6A, KCNK5, KCTD3, KHDRBS3, KIF20A, KIF26B, KLF3, KLHL29, KPNA2, LAMP3, LAPTM4B, LDLRAD3, LHFPL6, LIMD2, LMNB1, LMX1B, LRIG1, LRIG3,
LRRCC1, LRRN1, LSM2, MACROH2A2, MAF, MAFB, MAL, MARCKSL1, MATCAP2, MDK, MEX3A, MEX3D, MFAP2, MIF4GD, MSH2, MT1X, MT2A, MTF2, MTSS1, MYO15B, NASP, NCAPG2, NCK2, NDRG2, NHSL1,
NID1, NIN, NIPSNAP2, NPHP4, NPNT, NRAS, NRM, NTN1, NUAK2, NUDCD2, OLFML2B, OPN3, PAFAH1B3, PAN2, PATZ1, PCCA, PCDH18, PCDHGB7, PCDHGC3, PCIF1, PCOLCE, PDGFB, PDZD2, PDZRN3, PHC1,
PIP5K1B, PLEKHG1, PLEKHG3, PLXNB1, POFUT4, POGLUT3, PPIC, PPT1, PRC1, PRMT6, PRPF38A, PTGDS, PTGFRN, PTK7, PTMA, PTTG1, PTTG2, PTTG3P, RAB11FIP2, RAB20, RAMP2, RBP1, RDH10, RGS5, RIN2,
ROM1, RPL36A, RPL39L, RPS23, RTKN, SALL2, SCARA3, SCD, SCNN1A, SDC2, SEMA6D, SEPTIN4, SERPINF1, SERPING1, SERPINI1, SETMAR, SFRP1, SHF, SHISA5, SIX5, SKA2, SLC12A2, SLC25A13, SLC25A25, SLC25A40,
SLC27A3, SLC27A5, SLC37A4, SLC4A11, SLC8B1, SMARCD1, SMIM19, SMO, SNCA, SNRPF, SOBP, SOCS3, SORBS1, SPAG5, SPON1, SPRY1, SREBF1, STAP2, STMN1, STXBP2, SULF2, SVBP, SYNE2, TAC3, TCF7L2,
TEAD4, TENT5C, TGIF2, THBS4, TIA1, TM7SF2, TMC6, TMEM119, TMEM123, TMEM132A, TMEM176A, TMEM178A, TMEM201, TMEM216, TMEM220, TMEM64, TMEM88, TMEM97, TMTC4, TNFRSF25, TNNC1, TOP2A, TPX2, TRIB2, TRIM25,
TRIM59, TRPS1, TSKU, TSPAN15, TSPAN6, TSPAN9, TTYH3, UBE2C, UNC93B1, VANGL2, VHL, WDR54, WDR59, WLS, WSCD1, WTIP, ZNF22, ZNF385A, ZNF423, ZNF532, ZNF618
